Organism: Homo sapiens
Source: Gene Ontology annotations
Aspect: molecular function
Evidence codes: IDA direct assay; IEA electronic annotation; ISS sequence or structural similarity

Genes annotated directly (5):
- PARK7 (Parkinsonism associated deglycase): enables, IDA PMID:24567322
- MUC2 (mucin 2, oligomeric mucus/gel-forming): enables, IDA PMID:36206754
- SUMF1 (sulfatase modifying factor 1): enables, IDA PMID:25931126
- PRNP (prion protein (Kanno blood group)): enables, IEA
- ATP13A2 (ATPase cation transporting 13A2): enables, ISS PMID:23202360

GO term: cupric ion binding
Binding to a cupric ion, copper(2+).
Identifier: GO:1903135
Synonyms: copper(2+)binding; Cu(2+) binding; Cu(II) binding
Parent terms: is a copper ion binding
